neuroblast NB7-3
Drosophila melanogaster, Alliance of Genome Resources curated wild-type expression

Neuroblast that delaminates in the fifth wave in the posteriormost row of the intermediate column (Schmid et al., 1999). Its primary lineage contains a motorneuron and three interneurons (Schmid et al., 1999; Karcavich and Doe, 2005). One of these cells can be found in each hemisegment from S1-A8 (Birkholz et al., 2013; Urbach et al., 2016), until it dies after producing its third GMC, during the embryonic stage (Karcavich and Doe, 2005, Lacin and Truman, 2016).

Identifier: FBbt:00001426
Synonyms: lineage NB7-3 neuroblast; neuroblast NB7-3
Parent terms: is a stage 5 neuroblast; is a segmentally-repeated neuroblast

Genes expressed here (9):
- eg (eagle): (embryonic stage 17, immunohistochemistry) PMID:15593370; (embryonic stage 11, in situ reporter) PMID:12874131; 7 more
- en (engrailed): (embryonic stage 11, immunohistochemistry) PMID:18493305; (larval stage, immunohistochemistry) PMID:26975248; 1 more
- exex (extra-extra): (embryonic stage, immunohistochemistry) PMID:26975248
- ey (eyeless): (embryonic stage, immunohistochemistry) PMID:26975248
- gsb-n (gooseberry-neuro): (embryonic stage 11, immunohistochemistry) PMID:18493305
- hkb (huckebein): (embryonic stage 11, immunohistochemistry) PMID:9056782; (embryonic stage 11, in situ reporter) PMID:1295739; 1 more
- klu (klumpfuss): (embryonic stage 11, immunohistochemistry) PMID:9192868
- svp (seven up): (embryonic stage 11, in situ reporter) PMID:1295739
- tup (tailup): (embryonic stage, immunohistochemistry) PMID:26975248
